Curated Gene Ontology annotations of one organism
Evidence codes: ISS sequence or structural similarity

extracellular region (cellular component, GO:0005576)
- CUT (Cutinase): located in, ISS

cutinase activity (molecular function, GO:0050525)
- CUT: enables, ISS

Organism: Ascochyta rabiei
